# stomach development

Organism: Mus musculus
Source: Gene Ontology annotations
Aspect: biological process
Evidence codes: IMP mutant phenotype

The process whose specific outcome is the progression of the stomach over time, from its formation to the mature structure. The stomach is an expanded region of the vertebrate alimentary tract that serves as a food storage compartment and digestive organ.

Genes annotated directly (2):
- Ext1 (exostosin glycosyltransferase 1): acts upstream of or within, IMP PMID:29700203
- Kcnq1 (potassium voltage-gated channel, subfamily Q, member 1): involved in, IMP PMID:15385447

Further genes annotated to more specific terms (2):
Ascl1, Nphp3

Identifier: GO:0062094
Parent terms: is a animal gross anatomical part developmental process; part of digestive tract development
Child terms with annotated genes: stomach neuroendocrine cell differentiation (1); determination of stomach left/right asymmetry (1)
